French Type Sialuria
Rattus norvegicus, Rat Genome Database disease ontology annotations

Identifier: DOID:9001727
Parent terms: is a sialuria
Evidence codes: ISO sequence orthology

Genes annotated directly (1):
- Gne (glucosamine (UDP-N-acetyl)-2-epimerase/N-acetylmannosamine kinase): ISO from ClinVar PMID:11528398
